Ethanolamine
Homo sapiens, DSigDB

Evidence: text mining of abstracts

Genes named with it (8):
- CFB (complement factor B): PMID 24461836, 20232684, 24307628, 25014069, 23621711, 24438015
- SLC25A1 (solute carrier family 25 member 1): PMID 24142790, 20427062, 23354482, 24832487, 22764088
- FBXL15 (F-box and leucine rich repeat protein 15): PMID 24429285, 20044027, 20044027, 22107873, 24832487, 24832487
- OPTN (optineurin): PMID 23347422, 21168889, 21944255, 21576242, 22095469
- MEA1 (male-enhanced antigen 1): PMID 22629961, 22176975, 20623726, 23912885, 21137904
- CYLD (CYLD lysine 63 deubiquitinase): PMID 21439377, 22607534, 24136830, 24006049, 23500726
- FAAH (fatty acid amide hydrolase): PMID 24558037, 23187822, 21097653, 23681529, 22107886, 22645580
- PCYT2 (phosphate cytidylyltransferase 2, ethanolamine): PMID 22339418, 24142790, 20427062, 23354482, 20478340, 22764088
